# Cystic renal dysplasia

Organism: Homo sapiens
Source: Enrichr library DisGeNET
Set type: genes associated with a disease
Resource: https://www.disgenet.org

Genes (11):
BICC1, BMP4, BMPER, CEP290, DACH1, FGFR3, HSD17B6, MKS1, NEK8, TBX18, TXNRD1
